Organism: Escherichia coli K-12
Source: Gene Ontology annotations
Aspect: biological process
Evidence codes: IEP expression pattern; IMP mutant phenotype

Genes annotated directly (3):
- borD (prophage lipoprotein BorD): acts upstream of or within, IEP PMID:12813061
- mgrB (PhoQ kinase inhibitor): involved in, IMP PMID:20041203
- mgtA (Mg(2(+)) importing P-type ATPase): acts upstream of or within, IEP PMID:10464230

GO term: cellular response to magnesium ion
Any process that results in a change in state or activity of a cell (in terms of movement, secretion, enzyme production, gene expression, etc.) as a result of a magnesium ion stimulus.
Identifier: GO:0071286
Parent terms: is a response to magnesium ion; is a cellular response to metal ion
